# cellular hypotonic response

Organism: Homo sapiens
Source: Gene Ontology annotations
Aspect: biological process
Evidence codes: IDA direct assay; IEA electronic annotation; IMP mutant phenotype; ISS sequence or structural similarity; TAS traceable author statement

Any process that results in a change in state or activity of a cell (in terms of movement, secretion, enzyme production, gene expression, etc.) as a result of detection of, or exposure to, a hypotonic environment, i.e. an environment with a lower concentration of solutes than the organism or cell.

Genes annotated directly (10):
- AQP5 (aquaporin 5): involved in, IDA PMID:26569106
- CAB39 (calcium binding protein 39): involved in, TAS PMID:21423148
- CLCN2 (chloride voltage-gated channel 2): involved in, IEA
- MYLK (myosin light chain kinase): involved in, IDA PMID:11976941
- OXSR1 (oxidative stress responsive kinase 1): involved in, TAS PMID:18843116; IEA
- SLC12A6 (solute carrier family 12 member 6): involved in, TAS PMID:18843116
- SLC4A11 (solute carrier family 4 member 11): involved in, IDA PMID:23813972; IDA PMID:31273259
- STK39 (serine/threonine kinase 39): involved in, TAS PMID:18843116; IEA
- TRPV4 (transient receptor potential cation channel subfamily V member 4): involved in, IMP PMID:23136043; ISS; IEA
- TSPO (translocator protein): involved in, IEA

Further genes annotated to more specific terms (1):
- FBP1 (fructose-bisphosphatase 1)

Identifier: GO:0071476
Synonyms: cellular hypo-osmotic response
Parent terms: is a hypotonic response; is a cellular response to osmotic stress
Child terms with annotated genes: cellular hypotonic salinity response (3)
